# Nova syndrome

Organism: Homo sapiens
Source: Enrichr library Rare Diseases AutoRIF ARCHS4 Predictions
Set type: genes associated with a disease
Resource: https://amp.pharm.mssm.edu/geneshot/

Genes (200):
ABCD1, ABL1, ACIN1, ACSM5, AGT, AKT1, ALB, ALDH4A1, AMBP, ANAPC2, ANKRD52, ANO6, AOX1, AP3D1, APH1A, APOA5, APOC4-APOC2, APOH, ARFGAP1, ARHGAP35, ARHGEF10L, ARHGEF11, ASGR2, ATRN, ATXN2L,
ATXN7L3, BAG6, BLTP2, C1R, C1RL, C1S, C2, C3, C4A, C5, C8A, C8B, CARM1, CDC42BPB, CERS2, CFB, CHPF2, CIC, CLPTM1, CMTR1, CNOT12, COL18A1, CPB2, CTNND1, CYP2C9,
DAG1, DLST, DNM2, DVL3, EIF4G1, EPHX1, ERF, ERGIC1, F11, F2, F7, FBRS, FGA, FGB, FGL1, FKBP10, FTCD, FURIN, GAA, GAK, GALNT2, GANAB, GBF1, GJB1, GLUD1,
GPR107, GRINA, H6PD, HDLBP, HPN, HPR, HTT, HUWE1, IGF2R, IL13RA1, INF2, INPPL1, INTS1, ISY1-RAB43, ITIH1, ITIH3, ITIH4, KDM5C, KHNYN, KIAA2013, LAMB2, LAMC1, LAMP1, LASP1, LRP1,
LRP10, LRP5, LSS, MAN1B1, MAPKAPK2, MAT1A, MBL2, MGAT1, MGAT4B, MINK1, MOGS, MST1, MYH9, MYO1C, MYO9B, NAGLU, NCOR2, NDST1, NFE2L1, NID1, NOMO1, NOMO2, NOP9, NPLOC4, NUCB1,
OGFR, ORM1, ORM2, P4HB, PAH, PBX2, PC, PCYT2, PHRF1, PLEKHM2, PLG, PLXNB2, POFUT2, POR, PPP1R12C, PPP6R2, PROC, PRODH2, PRRC2A, PTPN23, PXDC1, RAB35, RP11-958N24.1, RRBP1, RUSF1,
RXRA, SBF1, SBNO2, SCAF1, SDF4, SEC16A, SEC16B, SEC61A1, SEPTIN9, SERPINA1, SERPIND1, SERPINF2, SH3PXD2A, SKI, SLC12A4, SLC22A1, SLC2A2, SLC38A10, SLC38A3, SLC39A14, SLC39A7, SLC4A2, SMG5, SNX33, SRCAP,
SRRM2, STRN4, SUPT6H, SURF4, SYMPK, TAOK2, TBC1D2B, TBC1D9B, TFE3, TGOLN2, TLN1, TM9SF4, TMBIM1, TMEM127, TMEM63B, TNS3, TPCN1, TTYH3, UBR4, UGT2B10, UPF1, VAV2, ZC3H7B, ZDHHC5, ZSWIM8
